Organism: Homo sapiens
Source: Human Phenotype Ontology gene annotations

Genes with this phenotype in their diseases (1):
- FLNA (filamin A): Terminal osseous dysplasia-pigmentary defects syndrome (ORPHA:88630, very frequent)

Phenotype: Inclusion body fibromatosis
A benign tumor made up of mostly myofibroblasts that appears almost exclusively on the digits of the hands and feet, rarely involving the thumb or big toe. The lesion displays a proliferation of bland intradermal spindle cells arranged in whorls, fascicles, or a storiform pattern in a collagenous background of varying degrees. Also usually present are perpendicular tumor cell fascicles that extend to the epidermis. The small intracytoplasmic inclusions are said to appear similar to red blood cells. The inclusion bodies have been shown to be made up of densely packed vimentin and actin filaments. The tumor often causes a dome-shaped elevation of the overlying structures, forming a protuberant or polypoid nodule. The overlying epidermis can display a host of changes, including acanthosis, hyperkeratosis, parakeratosis, rete ridge flattening, entrapment of adnexal structures, and, rarely, ulceration.
Identifier: HP:0025197
Synonyms: Digital fibrous tumor of Reye; Digital fibrous tumour of Reye; Infantile digital fibroma; Infantile digital fibromatosis
Parent terms: is a Fibrous tissue neoplasm
